Relations of Homo sapiens TMEM256 in curated interaction databases, through Pathway Commons

TMEM256 interacts with CALU (BioGRID) [PMID 22939629]; CDH2 (BioGRID) [PMID 22939629]; CEP43 (IntAct/BioGRID) [PMID 26638075]; CLPP (BioGRID) [PMID 32628020]; CNTRL (IntAct/BioGRID) [PMID 26638075]; DCTN1 (IntAct/BioGRID) [PMID 26638075]; DENND10 (IntAct) [PMID 16169070]; DENND10P1 (HPRD) [PMID 16169070]; ESR2 (BioGRID) [PMID 29509190]; FBF1 (IntAct/BioGRID) [PMID 26638075]; GET4 (IntAct/HPRD) [PMID 16169070]; GPI (BioGRID) [PMID 22939629]; HGH1 (IntAct/BioGRID/HPRD) [PMID 16169070]; MEP1B (IntAct) [PMID 27180358]; NPHP1 (IntAct/BioGRID) [PMID 26638075]; OFD1 (IntAct/BioGRID) [PMID 26638075]; RPGRIP1L (IntAct/BioGRID) [PMID 26638075]; VDAC3 (BioGRID) [PMID 22939629]; VKORC1 (BioGRID) [PMID 21103663].